PMC8767007-Table 2.XLSX-COMMON-24 Common Elements In CKD DOWN And CVD DOWN
Homo sapiens, Enrichr library Rummagene signatures

Study: PMC8767007
Set type: gene sets mined from supplementary tables of open-access papers
Resource: https://rummagene.com/

Labelled down (24):
- ACTG1 (actin gamma 1)
- ANXA3 (annexin A3)
- ATP1A1 (ATPase Na+/K+ transporting subunit alpha 1)
- BCL3 (BCL3 transcription coactivator)
- C7 (complement C7)
- CIRBP (cold inducible RNA binding protein)
- CNN1 (calponin 1)
- ENO1 (enolase 1)
- FCGR3A (Fc gamma receptor IIIa)
- FCGR3B (Fc gamma receptor IIIb)
- HCAR2 (hydroxycarboxylic acid receptor 2)
- HCAR3 (hydroxycarboxylic acid receptor 3)
- HSPB1 (heat shock protein family B (small) member 1)
- LYN (LYN proto-oncogene, Src family tyrosine kinase)
- MAP2K3 (mitogen-activated protein kinase kinase 3)
- NR1D2 (nuclear receptor subfamily 1 group D member 2)
- PER3 (period circadian regulator 3)
- PNISR (PNN interacting serine and arginine rich protein)
- PTP4A3 (protein tyrosine phosphatase 4A3)
- RPL13 (ribosomal protein L13)
- RPLP0 (ribosomal protein lateral stalk subunit P0)
- RPLP0P6 (ribosomal protein lateral stalk subunit P0 pseudogene 6)
- RPS2 (ribosomal protein S2)
- ZRANB2 (zinc finger RANBP2-type containing 2)
